Organism: Danio rerio
Source: Gene Ontology annotations
Aspect: biological process
Evidence codes: IMP mutant phenotype

Genes annotated directly (2):
- wnt16 (wingless-type MMTV integration site family, member 16): acts upstream of or within, IMP PMID:33778326
- esco2 (establishment of sister chromatid cohesion N-acetyltransferase 2): acts upstream of or within, IMP PMID:26434741

GO term: bone regeneration
The regrowth of bone following its loss or destruction.
Identifier: GO:1990523
Parent terms: is a tissue regeneration
